Disease: mucopolysaccharidosis type IIID
Species: Danio rerio
Database: Alliance of Genome Resources disease annotations
Description: A mucopolysaccharidosis III that has material basis in homozygous or compound heterozygous mutation in GNS on chromosome 12q14.3.
Identifier: DOID:0111402
Synonyms: GNS deficiency; MPS 3 D; MPS3D; MPS III D; MPS IIID; MPS IIID - Sanfilippo syndrome D
Parent terms: is a autosomal recessive disease; is a mucopolysaccharidosis III
Evidence codes: IEA electronic annotation

Associated genes (2):
- gnsa (glucosamine (N-acetyl)-6-sulfatase a): implicated via orthology, IEA based on GNS (Hsa)
- gnsb (glucosamine (N-acetyl)-6-sulfatase (Sanfilippo disease IIID), b): implicated via orthology, IEA based on GNS (Hsa)
